# positive regulation of retrograde axon cargo transport

Organism: Sus scrofa
Source: Gene Ontology annotations
Aspect: biological process
Evidence codes: IEA electronic annotation

Any process that activates or increases the frequency, rate or extent of retrograde axon cargo transport.

Genes annotated directly (1):
- RUFY4 (RUN and FYVE domain containing 4): involved in, IEA

Identifier: GO:2001019
Synonyms: positive regulation of retrograde axonal transport
Parent terms: is a positive regulation of intracellular transport; is a regulation of retrograde axon cargo transport
Regulates: positively regulates retrograde axonal transport
